Organism: Rattus norvegicus
Source: Rat Genome Database, Mammalian Phenotype annotations

Genes whose perturbation gives this phenotype (1):
- Wfs1 (wolframin ER transmembrane glycoprotein): PMID:28860598

Phenotype: decreased pancreatic islet number
reduction in the number of the clusters of hormone-producing cells that are scattered throughout the pancreas
Identifier: MP:0009168
Synonyms: decreased islands of Langerhans number; decreased islet cell number; decreased islet of Langerhans number; reduced islands of Langerhans number; reduced islet cell number; reduced islet of Langerhans number
Parent terms: is a abnormal pancreatic islet number
